# Tat protein binding

Organism: Macaca mulatta
Source: Gene Ontology annotations
Aspect: molecular function
Evidence codes: IEA electronic annotation

Binding to Tat, a viral transactivating regulatory protein from the human immunodeficiency virus, or the equivalent protein from another virus.

Genes annotated directly: enables, IEA (9):
ACTB CTDP1 DLL1 DNAJA1 GABARAPL1 MDFIC NPM1 SMARCA4 SMARCB1

Identifier: GO:0030957
Parent terms: is a RNA polymerase II-specific DNA-binding transcription factor binding
